Set: Benign essential tremor syndrome
Species: Homo sapiens
Database: Enrichr library Rare Diseases AutoRIF Gene Lists
Set type: genes associated with a disease
Resource: https://amp.pharm.mssm.edu/geneshot/

Genes (129):
ABO, ADM, ADORA1, ADRB1, ADRB2, AFP, ALAD, ANG, ANO3, APOB, APOE, APP, ARX, ATP7B, ATXN1, ATXN3, BAD, BCR, BDNF, BID, C2, C3, C6, C9orf72, CA1,
CA2, CACNA1A, CACNA1G, CAD, CASP3, CAST, CAV3, CCS, CHCHD2, CIT, COIL, COQ2, CTBS, CTNNA3, CYP2C19, CYP2C9, CYP2D6, CYP3A4, DCN, DMPK, DRD3, EIF4G1, EMD, EWSR1, FES,
FGF20, FH, FMR1, FUS, GABRA4, GALC, GALE, GAN, GBA1, GFAP, GIGYF2, GK, GLA, GPI, HCLS1, HCN1, HMOX1, HMOX2, HNMT, HNRNPA1, HNRNPA2B1, HP, HS1BP3, HTRA2, KCNC3,
KY, LARS1, LINGO1, LINGO2, LRRK2, LUM, MAG, MAPT, MARCO, MBP, MSN, MYC, NAV1, NIN, NMS, NODAL, NOS3, NPL, NPS, NSF, OMD, PANK2, PDC, PINK1, POLE,
PPARGC1A, PPP2R2B, PRF1, PRKN, PRRT2, PSD, RAN, RECK, RET, RHO, RIOX2, SLC1A2, SLC1A3, SLC6A3, SNCA, STK32B, STS, TAF15, TANK, TBP, TENM4, TES, TLE5, TOR1A, TRIO,
TST, UBC, VIM, VPS35
